HSF21 binding targets
Arabidopsis thaliana, Plant Cistrome DAP-seq (O'Malley et al. 2016)

Family: HSF
GEO sample: GSM1925342
Assay: DAP-seq on native, methylated leaf genomic DNA
Peaks: 756
Target rule: peak summit from 1,000 bp upstream to 200 bp downstream of the gene start

Genes with a peak near their start (205):
TTL4, AT1G67470, AT5G53100, CDC48B, AT3G48400, AT1G27090, AT3G17350, TPS12, AT3G48900, AT1G09421, MAC5A, GPAT8, AT5G40880, emb2170, VDAC4, AT4G34415, AT4G17780, AT5G49555, AT4G23880, PGM2, AT5G09890, AT5G25280, AT4G09647, AT1G20430, BZO2H1,
ENODL5, VMA10, HSFA2, NAC2, AT4G14272, AT1G03560, AT2G47950, AT1G63840, AT2G21120, AT2G01020, AT3G46070, PP2-A1, AT3G47070, AT3G13310, AT1G62730, HSF A4A, AT5G52010, CDC48, AT4G08910, AT2G01021, AT5G52780, AT3G11770, AT1G44608, AT2G41415, ftsh4,
AT5G61570, YAO, BI1, HD2C, GAUT12, SCL33, SYN1, AT1G21550, AT1G22110, D2HGDH, DSK2, AT1G66080, AT4G29980, UCNL, PUX5, CZF1, AT5G01440, PCNA2, AT2G05330, GSTL2, SIC, AT2G42650, AT5G02450, AT5G52540, AT1G11730,
NUDT16, TRP1, MEE50, AT1G07850, AT5G18970, AT2G44130, AT5G41950, AT1G50140, AT1G74240, SLAH2, LATE, AT1G67690, DDB1A, AT4G33180, AT2G25330, AT2G34370, TOPP1, AT5G52901, RABB1a, LIL3:2, AT2G06000, AT2G01023, AT1G21560, AT4G34412, AT2G24680,
AT2G38430, MYB4, DIC3, AT5G54320, AT4G29905, AT4G17616, AT3G18580, AT3G05327, AT2G23093, AT3G26890, AT3G56590, ENODL11, AT5G46600, BHLH92, NUP155, AT2G27200, AT1G10330, AT5G50270, PTEN1, HSP70T-2, AT5G43660, EXO70B1, Hsp70-15, AT3G50620, AT1G32730,
AT1G21670, AT3G60180, Hop2, AT3G27360, FER2, AT3G57730, AT5G11140, AT3G19610, TAF7, AT3G02500, NF-YB6, AT5G25920, AT1G27270, AT3G18900, AT3G07090, AT3G26510, AT2G23090, AT1G23810, AT1G13850, NIMIN-3, RTFL4, RHL41, SAP5, AT5G07380, RTFL17,
AT2G29820, AT5G57120, AT4G18450, AT3G46585, SK19, AT1G59860, UBC1, HSFA7A, AT3G05835, AT5G55770, TBL2, AT1G03150, AT3G44140, UBC2, CTF18, AT2G44120, AT3G15909, IMS2, AT2G19260, AT4G02740, AT1G66090, AT1G03140, cpHsc70-2, SAUR28, AT2G18970,
AT4G17585, PCS2, AT4G26488, AT3G12590, AT2G30615, AT3G53910, AT1G06265, ALMT12, AT3G04640, RABG3B, AT4G08270, AT2G02750, AT1G49938, AT4G12240, AT5G58480, AT1G71000, AT3G41761, FaTA, PCNA1, SKIP3, AT1G48830, CYP71B28, AT1G04645, ABCG31, MAC5B,
AT2G46540, HSD5, SAUR27, SK18, AT3G53550
